# proton-transporting ATP synthase activity, rotational mechanism

Organism: Candida albicans SC5314
Source: Gene Ontology annotations
Aspect: molecular function
Evidence codes: IBA biological aspect of ancestor; IEA electronic annotation; ISS sequence or structural similarity

Enables the synthesis of ATP from ADP and phosphate by the transfer of protons from one side of a membrane to the other by a rotational mechanism driven by a gradient according to the reaction: ADP + phosphate + 5 H+(out) => ATP + H2O + 4 H+(in).

Genes annotated directly (4):
- CAALFM_C603130WA (uncharacterized protein): enables, IEA | contributes to, IBA
- ATP9 (ATPase subunit 9): enables, ISS PMID:15449175
- ATP8 (ATPase subunit 8): enables, ISS PMID:15449175 | contributes to, IBA
- ATP6 (ATPase subunit 6): enables, ISS PMID:15449175 | contributes to, IBA

Genes annotated directly: contributes to, IBA (11):
ATP7, ATP1, ATP17, ATP5, ATP20, ATP18, ATP2, ATP3, ATP16, ATP4, ATP14

Identifier: GO:0046933
Synonyms: hydrogen ion transporting ATP synthase activity, rotational mechanism
Parent terms: is a proton channel activity; is a ligase activity
